Organism: Xenopus tropicalis
Source: Gene Ontology annotations
Aspect: biological process
Evidence codes: IBA biological aspect of ancestor; IEA electronic annotation

Genes annotated directly (2):
- gnai2 (guanine nucleotide binding protein (G protein), alpha inhibiting activity polypeptide 2): involved in, IBA
- adora2a (adenosine A2a receptor): acts upstream of or within, IEA | involved in, IBA

Genes annotated directly: acts upstream of or within, IEA (6):
adora1, adora2b, adora3, adora3.2, adora3.3, LOC100489755

GO term: G protein-coupled adenosine receptor signaling pathway
The series of molecular signals generated as a consequence of a receptor binding to extracellular adenosine and transmitting the signal to a heterotrimeric G-protein complex to initiate a change in cell activity.
Identifier: GO:0001973
Synonyms: adenosine receptor signaling pathway, G-protein coupled; adenosine receptor signalling pathway; P1 receptor signaling pathway
Parent terms: is a G protein-coupled purinergic receptor signaling pathway
